Organism: Mus musculus
Source: Enrichr library CORUM
Set type: subunits of a protein complex or assembly
Resource: http://mips.helmholtz-muenchen.de/genre/proj/corum/

Genes (9):
Cdc23, LOC100046211, Anapc10, Anapc2, Anapc4, Cdc16, Anapc7, Anapc1, Ccdc27

Set: Anaphase-promoting complex (mouse)
